dhrs3
Homo sapiens, Harmonizome dataset GeneRIF Biological Term Annotations

dehydrogenase/reductase (SDR family) member 3. Short-chain dehydrogenases/reductases (SDRs), such as DHRS3, catalyze the oxidation/reduction of a wide range of substrates, including retinoids and steroids (Haeseleer and Palczewski, 2000 [PubMed 10800688]).[supplied by OMIM, Jun 2009] (NCBI Entrez Gene Database, 9249)

Set type: biological term
Association: gene-biological term associations from literature-supported statements describing functions of genes
Measurement: association by literature curation

Genes (7):
- BRAF (B-Raf proto-oncogene, serine/threonine kinase)
- CST6 (cystatin E/M)
- CXCL14 (C-X-C motif chemokine ligand 14)
- DHRS3 (dehydrogenase/reductase 3)
- RDH10 (retinol dehydrogenase 10)
- SPP1 (secreted phosphoprotein 1)
- TP53 (tumor protein p53)
